GO term: NADH-dependent peroxiredoxin activity
Species: Escherichia coli K-12
Database: Gene Ontology annotations
Description: Catalysis of the reaction: a hydroperoxide + H+ + NADH = an alcohol + H2O + NAD+.
Identifier: GO:0102039
Synonyms: alkylhydroperoxide reductase activity
Parent terms: is a peroxiredoxin activity
Aspect: molecular function
Evidence codes: EXP inferred from experiment; IEA electronic annotation

Genes annotated directly (2):
- ahpF (alkyl hydroperoxide reductase, AhpF component): enables, IEA
- ahpC (alkyl hydroperoxide reductase, AhpC component): enables, EXP PMID:11717276; IEA
